Relations of Homo sapiens KLF1 in curated interaction databases, through Pathway Commons

KLF1 interacts with ARID1A (BioGRID) [PMID 11018012]; C1QBP (IntAct/BioGRID) [PMID 32296183]; CCDC57 (IntAct/BioGRID) [PMID 32296183]; CREBBP (IntAct/DIP/BioGRID) [PMID 11259590, 21670263]; CSNK2A1 (BioGRID/HPRD) [PMID 9722526]; CSNK2A2 (BioGRID/HPRD) [PMID 9722526]; DVL3 (IntAct/BioGRID) [PMID 32296183]; EFEMP2 (IntAct/BioGRID) [PMID 32296183]; EP300 (IntAct/DIP/BioGRID) [PMID 21670263]; FLI1 (BioGRID/HPRD) [PMID 12556498]; GTF2H1 (IntAct/DIP/BioGRID) [PMID 21670263]; GYS1 (IntAct/BioGRID) [PMID 32296183]; HDAC1 (BioGRID) [PMID 11287616, 15542849]; HNRNPF (IntAct/BioGRID) [PMID 32296183]; HNRNPK (IntAct/BioGRID) [PMID 32296183]; MKRN3 (IntAct/BioGRID) [PMID 32296183]; PATZ1 (IntAct/BioGRID) [PMID 32296183]; PCBP1 (IntAct/BioGRID) [PMID 32296183]; PRKACA (HPRD) [PMID 9722526]; PRR3 (IntAct/BioGRID) [PMID 32296183]; RBM10 (IntAct/BioGRID) [PMID 32296183]; RBM4B (IntAct/BioGRID) [PMID 32296183]; RBPMS2 (IntAct/BioGRID) [PMID 32296183]; RPS27A (DIP) [PMID 24139988]; SAP130 (HPRD) [PMID 12724404].
KLF1 interacts with SIN3A (BioGRID/HPRD) [PMID 12724404, 15542849]; SMARCA4 (BioGRID) [PMID 11018012]; SMARCB1 (BioGRID/HPRD) [PMID 11018012, 11259590]; SMARCC1 (BioGRID/HPRD) [PMID 11018012]; SMARCC2 (BioGRID) [PMID 11018012]; SMARCD1 (BioGRID) [PMID 11018012]; SMARCE1 (BioGRID) [PMID 11018012]; SNRPC (IntAct/BioGRID) [PMID 32296183]; TIAL1 (IntAct/BioGRID) [PMID 32296183]; TLE5 (IntAct/BioGRID) [PMID 32296183]; UBA52 (DIP) [PMID 24139988]; UBB (DIP) [PMID 24139988]; UBC (IntAct/DIP/BioGRID) [PMID 16579989, 24139988]; UBE2O (BioGRID) [PMID 34921745]; VPS37C (IntAct/BioGRID) [PMID 32296183].